Phenotype: abnormal spleen B cell follicle morphology
Species: Mus musculus
Database: Mouse Genome Informatics, Mammalian Phenotype annotations of single-gene genotypes
Description: any structural anomaly of the area of the white pulp where the affinity maturation of B cells and the generation of memory B cells and plasma cells occur
Identifier: MP:0008470
Synonyms: abnormal spleen B lymphocyte follicle morphology; abnormal splenic B cell follicle morphology
Parent terms: is a abnormal spleen white pulp morphology
Child terms with annotated genes: abnormal spleen primary B follicle morphology (7); abnormal spleen secondary B follicle morphology (108); abnormal spleen follicular dendritic cell network (4); abnormal spleen B cell follicle number (15); abnormal spleen B cell follicle size (12); disorganized spleen B cell follicle (3); abnormal spleen B cell follicle shape (1)

Genes whose perturbation gives this phenotype (29):
- Abcc4 (ATP-binding cassette, sub-family C member 4): Abcc4<tm1Kruh>/Abcc4<tm1Kruh> PMID:17210706
- Adgrg3 (adhesion G protein-coupled receptor G3): Adgrg3<tm1Zgwg>/Adgrg3<tm1Zgwg> PMID:24113187
- Ctsd (cathepsin D): Ctsd<tm1Cptr>/Ctsd<tm1Cptr> PMID:7641679
- Cxcl13 (C-X-C motif chemokine ligand 13): Cxcl13<tm1Cys>/Cxcl13<tm1Cys> PMID:10917533
- Dclre1c (DNA cross-link repair 1C): Dclre1c<tm2Mcow>/Dclre1c<tm2Mcow> PMID:15699179
- Dlk1 (delta like non-canonical Notch ligand 1): Dlk1<tm1Srba>/Dlk1<tm1Srba> PMID:18513163
- Eps15 (EGFR pathway substrate 15): Eps15<tm1Noff>/Eps15<tm1Noff> PMID:23226392
- Fen1 (flap structure specific endonuclease 1): Fen1<tm2Klng>/Fen1<tm2Klng> PMID:18559501
- Gimap5 (GTPase, IMAP family member 5): Gimap5<m1Btlr>/Gimap5<m1Btlr> PMID:20190135
- Gnb1l (guanine nucleotide binding protein (G protein), beta polypeptide 1-like): Gnb1l<Gt(OST35527)Lex>/Gnb1l<+>
- H2-Ab1 (histocompatibility 2, class II antigen A, beta 1): H2-Ab1<b-tm1Doi>/H2-Ab1<b-tm1Doi> PMID:1909605
- Igh (immunoglobulin heavy chain complex): Igh<tm3Tim>/Igh<+> PMID:16204304; Igh<tm3.1Tim>/Igh<+> PMID:16204304
- Ighm (immunoglobulin heavy constant mu): Ighm<tm1Che>/Ighm<tm1Che> PMID:17899553; Ighm<tm1(Bcl6)Rdf>/? PMID:15894265
- Inca1 (inhibitor of CDK, cyclin A1 interacting protein 1): Inca1<tm1Cmt>/Inca1<tm1Cmt> PMID:21540187
- Ltbr (lymphotoxin B receptor): Ltbr<tm1Kpf>/Ltbr<tm1Kpf> PMID:9697836
- Ly6a (lymphocyte antigen 6 family member A): Ly6a<tm2(RUNX1)Grau>/Ly6a<+> PMID:15477599
- Mark2 (MAP/microtubule affinity regulating kinase 2): Mark2<tm1Hpw>/Mark2<tm1Hpw> PMID:11287624
- Mir146 (microRNA 146): Mir146<tm2.1Bal>/Mir146<tm2.1Bal> PMID:21555486
- Mybl1 (Myb proto-oncogene like 1): Mybl1<tm1Epr>/Mybl1<tm1Epr> PMID:11207276
- Nfkb2 (nuclear factor of kappa light polypeptide gene enhancer in B cells 2, p49/p100): Nfkb2<tm1Sbn>/Nfkb2<tm1Sbn> PMID:9432973
- Nkx2-3 (NK2 homeobox 3): Nkx2-3<tm1Rph>/Nkx2-3<tm1Rph> PMID:10926756
- Npm1 (nucleophosmin 1): Npm1<tm1Hft>/Npm1<+> PMID:23226219
- Pole4 (polymerase (DNA-directed), epsilon 4 (p12 subunit)): Pole4<tm1(KOMP)Vlcg>/Pole4<tm1(KOMP)Vlcg> PMID:29754823
- Sfn (stratifin): Sfn<tm1Mak>/Sfn<tm1Mak> PMID:21205887
- Spib (Spi-B transcription factor (Spi-1/PU.1 related)): Spib<tm1Mcs>/Spib<tm1Mcs> PMID:9384589
- Stk4 (serine/threonine kinase 4): Stk4<tm1.1Kina>/Stk4<tm1.1Kina> PMID:19339990
- Tnf (tumor necrosis factor): Tnf<tm1Jods>/Tnf<tm1Jods> PMID:12115620
- Tnfsf11 (tumor necrosis factor (ligand) superfamily, member 11): Tnfsf11<tm1Ywc>/Tnfsf11<tm1Ywc> PMID:11085748
- Tom1l2 (target of myb1-like 2 (chicken)): Tom1l2<Gt(XG909)Byg>/Tom1l2<Gt(XG909)Byg> PMID:18343975

Further genes annotated to more specific terms (113):
Esr1, Rel, Map3k14, Ikzf1, Icos, Il21, Lat, Bcl6, Pgap3, Tnfrsf1a, Ptpn22, Mfge8, Bhlhe40, Alox15, Tnfrsf13b, Fam76b, Prkcd, C3, Ifnb1, Mapkapk2, Ppt2, Traf2, Nfatc2, Pi16, Ikzf3,
Prkcz, Btk, Mefv, Ltb, Mad2l1, Tyrobp, Cdh17, Lgals9, Lax1, Foxp3, Def6, Nfkbia, Cr2, Sh2d1a, Tnfrsf21, Tnfsf13, Fas, St3gal2, C4b, Cd84, Tradd, Rgs1, Galnt1, Slc7a7, Cd86,
Pkn1, Rgs13, Terc, Becn1, Fcamr, Ahr, Mitf, Cd40lg, Abl1, C5ar1, Pld4, Icosl, Rras2, Ncoa3, Trip10, Bank1, St6galnac2, Lyn, Polb, Asl, Bcl3, Irf4, Pik3cd, Cebpb, Trex1,
Gpc3, Vav2, Traf3ip2, S1pr2, Socs1, Mir155, Scarf1, Gabpb2, Dock8, Slc4a4, Picalm, Cyp19a1, Abcc10, Lta, Rarres1, Il2rg, Tnfrsf11a, Cd40, Cd37, Cd28, Ncf2, B3gnt5, Akap13, Tnip1, Rragc,
Cxcr5, Tlr7, Itfg2, Diaph1, Tle4, Cd209a, Tcirg1, Efhd2, Cd19, Pou2af1, Sharpin, Ociad1, Sema4d
